Pathway: Lysophosphatidic Acid LPA4 Signalling
Species: Mus musculus
Database: SMPDB, Enrichment Map gene sets
Identifier: SMP0063756
Note: members projected from human orthologs

Genes (9):
Adcy1 Akt1 Gnb1 Gng2 Itpr1 Lpar4 Plcb1 Rock1 Srf
